Organism: Homo sapiens
Source: Harmonizome dataset Reactome Pathways 2014
Set type: pathway

Genes (70):
ARHGEF18, BAMBI, CBL, CCNC, CCNT1, CCNT2, CDK8, CDK9, CDKN2B, CGN, E2F4, E2F5, F11R, FKBP1A, FURIN, HDAC1, JUNB, MEN1, MTMR4, MYC, NCOR1, NCOR2, NEDD4L, NEDD8, PARD3,
PARD6A, PARP1, PMEPA1, PPM1A, PPP1CA, PPP1CB, PPP1CC, PPP1R15A, PRKCZ, RBL1, RHOA, RNF111, RPS27A, SERPINE1, SKI, SKIL, SMAD2, SMAD3, SMAD4, SMAD7, SMURF1, SMURF2, SP1, STRAP, STUB1,
TFDP1, TFDP2, TGFB1, TGFBR1, TGFBR2, TGIF1, TGIF2, TRIM33, UBA52, UBB, UBC, UBE2D1, UBE2D3, UBE2M, UCHL5, USP15, USP9X, WWTR1, XPO1, ZFYVE9

Gene set: TGFBR1 LBD Mutants in Cancer
Link: http://www.reactome.org/PathwayBrowser/#/R-HSA-3656535
